mmu-miR-7235-3p
Mus musculus, DIANA-TarBase v9

Targets supported by HITS-CLIP (3):
Tes, Wnk1, Snx17
